# HIST1H3A

Organism: Homo sapiens
Source: miEAA, miRTarBase mature

microRNAs (14):
- hsa-miR-1229-3p
- hsa-miR-1276
- hsa-miR-4535
- hsa-miR-6885-3p
- hsa-miR-760
- hsa-miR-4766-5p
- hsa-miR-3121-5p
- hsa-miR-4776-5p
- hsa-miR-3909
- hsa-miR-34a-5p
- hsa-miR-8057
- hsa-miR-5693
- hsa-miR-146a-3p
- hsa-miR-6822-3p
